# nerve compression syndrome

Organism: Homo sapiens
Source: Alliance of Genome Resources disease annotations
Evidence codes: IEA electronic annotation

Mechanical compression of nerves or nerve roots from internal or external causes. These may result in a conduction block to nerve impulses (due to MYELIN SHEATH dysfunction) or axonal loss. The nerve and nerve sheath injuries may be caused by ISCHEMIA; INFLAMMATION; or a direct mechanical effect.

Associated genes (2):
- MAG (myelin associated glycoprotein): marker via orthology, IEA based on Mag (Rno)
- UCK1 (uridine-cytidine kinase 1): marker via orthology, IEA based on Uck1 (Rno)

Further genes annotated to more specific terms (2):
COMP, TTR

Identifier: DOID:573
Synonyms: entrapment neuropathies; entrapment neuropathy; external nerve compression syndromes; internal nerve compression syndromes; nerve compression syndromes; nerve entrapment
Parent terms: is a syndrome; is a peripheral nervous system disease
Child terms with annotated genes: carpal tunnel syndrome (2)
